Organism: Homo sapiens
Source: miEAA, NPInter mature

microRNAs (14):
- hsa-miR-153-3p
- hsa-miR-1197
- hsa-miR-619-3p
- hsa-miR-1200
- hsa-miR-500a-3p
- hsa-miR-636
- hsa-miR-181a-2-3p
- hsa-miR-185-3p
- hsa-miR-1271-5p
- hsa-miR-4329
- hsa-miR-96-3p
- hsa-miR-1915-3p
- hsa-miR-2117
- hsa-miR-4273

microRNA set: SORCS3
